# regulation of immune response

Organism: Bos taurus
Source: Gene Ontology annotations
Aspect: biological process
Further genes annotated only to more specific terms: 539
Evidence codes: IBA biological aspect of ancestor; IEA electronic annotation; ISA sequence alignment; ISS sequence or structural similarity

Any process that modulates the frequency, rate or extent of the immune response, the immunological reaction of an organism to an immunogenic stimulus.

Genes annotated directly (6):
- FGL1 (fibrinogen like 1): involved in, ISS; IBA
- FKBP1A (FKBP prolyl isomerase 1A): involved in, ISA PMID:11341768
- GPR108 (G protein-coupled receptor 108): involved in, ISS
- IL4 (interleukin 4): involved in, ISS; IBA
- INPPL1 (inositol polyphosphate phosphatase like 1): involved in, IBA
- OTUD5 (OTU deubiquitinase 5): involved in, IBA

Genes annotated directly: involved in, IEA (14):
- NFKBIZ (NFKB inhibitor zeta)
- SPPL2B (signal peptide peptidase like 2B)
- DENND1B (DENN domain containing 1B)
- SH2D1A (SH2 domain containing 1A)
- SPPL2A (signal peptide peptidase like 2A)
- CD40 (CD40 molecule)
- SMAD3 (SMAD family member 3)
- VAV1 (vav guanine nucleotide exchange factor 1)
- CD200 (CD200 molecule)
- PIANP (PILR alpha associated neural protein)
- HCST (hematopoietic cell signal transducer)
- CD8B (CD8 subunit beta)
- VSIR (V-set immunoregulatory receptor)
- CSK (C-terminal Src kinase)

Identifier: GO:0050776
Parent terms: is a regulation of immune system process; is a regulation of response to stimulus
Regulates: regulates immune response
Child terms with annotated genes: immune response-regulating signaling pathway (177); regulation of adaptive immune response (114); regulation of type 2 immune response (13); regulation of immune response to tumor cell (15); regulation of inflammatory response to antigenic stimulus (5); regulation of humoral immune response (18); regulation of eosinophil degranulation (1); regulation of neutrophil degranulation (3); regulation of memory T cell differentiation (4); regulation of innate immune response (276); regulation of T-helper cell differentiation (20); negative regulation of immune response (82); positive regulation of immune response (374); regulation of antigen receptor-mediated signaling pathway (42); regulation of Fc receptor mediated stimulatory signaling pathway (4); regulation of plasma cell differentiation (2); regulation of T cell activation via T cell receptor contact with antigen bound to MHC molecule on antigen presenting cell (2)
